Disease: Cowden syndrome 1
Species: Caenorhabditis elegans
Database: Alliance of Genome Resources disease annotations
Description: A Cowden syndrome that is characterized by macrocephaly, multiple noncancerous tumors and hamartomas, and dark freckles on the penis, and has material basis in heterozygous germline mutation in the PTEN gene on chromosome 10q23.
Identifier: DOID:0050657
Synonyms: BZS; CS; CWS1; macrocephaly, multiple lipomas and hemangiomata; macrocephaly, pseudopapilledema and multiple hemangiomas; macrocephaly, pseudopapilledema, and multiple hemangiomata
Parent terms: is a autosomal dominant disease; is a hemangioma; is a Cowden syndrome; is a Multiple Primary Neoplasms; is a Macrocephaly; is a Hereditary Neoplastic Syndromes
Evidence codes: IEA electronic annotation

Associated genes (1):
- daf-18 (Phosphatidylinositol 3,4,5-trisphosphate 3-phosphatase and dual-specificity protein phosphatase daf-18): implicated via orthology, IEA based on PTEN (Hsa), Pten (Mmu); IEA based on PTEN (Hsa) | marker via orthology, IEA based on PTEN (Hsa)
